Organism: Mus musculus
Source: Gene Ontology annotations
Aspect: biological process
Further genes annotated only to more specific terms: 462
Evidence codes: IGI genetic interaction

Genes annotated directly (1):
- P2ry12 (purinergic receptor P2Y, G-protein coupled 12): involved in, IGI with Cx3cr1 (occurs in microglial cell) PMID:26948129

GO term: visual system development
The process whose specific outcome is the progression of the visual system over time, from its formation to the mature structure, including the eye, parts of the central nervous system (CNS) involved in processing of visual inputs, and connecting nerve pathways.
Identifier: GO:0150063
Parent terms: is a sensory system development
Child terms with annotated genes: eye development (460); vertebrate eye-specific patterning (3)
